# abnormality of cardiac morphology

Organism: Homo sapiens
Source: Harmonizome dataset GWASdb SNP-Phenotype Associations
Set type: phenotype
Association: gene-phenotype associations by manual GWAS curation
Measurement: genetic association by data aggregation from genome-wide association and other genetic association studies

An abnormality of the heart. (Human Phenotype Ontology, HP_0001627)

Genes (800):
G6PC2, SLC35F1, GABRB3, NCSTN, NTM, FSTL4, ZNF618, METTL21C, TGFBR2, NFIB, TRIO, PLXDC2, OLAH, HPS4, NPAS3, GRID1, NRG3, SSU72, TMEM232, LOC643339, FLVCR1, OFCC1, SRGAP1, NCR2, CNTNAP5,
CCT7, AGR2, SLC7A8, LARGE1, ADCY8, VPS37A, PREX1, GPC6, DNAH11, MOB3B, TMEM132D, WWOX, SDCBP2, GCK, ERG, MPP7, PDE8A, TENM4, MAGI3, GRXCR1, LAMP3, CNTN4, RORA, MEF2C, GRIN2B,
SLC44A5, AK5, MACROD2, SDK2, PRDM16, HTR7, TMBIM6, PLA2G6, SLC9A9, TNR, RGS7, HIP1, SELP, SAMD4A, C8orf34, TFIP11, CREG2, GPATCH2L, MYOM1, PAK2, DAO, SMYD5, COL8A1, TLE1, SYNE1,
MTCL1, HGF, GRIN2A, ABLIM1, DPP10, MTHFD1L, SLC24A3, CHSY3, FNDC3B, CLIP4, LRRC4C, NLRC5, TDRP, CD200R1, FARP1, MGST3, NR2C2, ST8SIA2, EML5, CLVS1, GLDC, OSBPL7, EXOC4, KCND3, CSMD1,
CMTM8, KCNH3, FMNL3, SLC16A9, ATP10A, NRXN1, RAB7A, PKD1L1, UTS2B, GLYR1, RGS5, PRLR, GALNT16, EDAR, SMOC1, NPAS2, CDHR3, PPFIBP2, BCL2, KIF16B, WNT3, TMEM235, PDE6C, SYCP1, CEACAM20,
HMCN1, COL23A1, LINGO2, MYRIP, LRMDA, RYR3, PTPN13, CEBPE, ANO2, USH2A, TRAPPC8, KSR2, OR2L13, MAEL, MAN2A1, ABCB11, PHGDH, DSCAML1, MAN1A1, ALX4, TSPAN2, EIF4E3, RAP1A, SEMA5A, LNX1,
PPL, GALNT18, LOC100506272, ULK4, ZHX2, CHST8, NKAIN2, ARHGAP42, MARCHF1, BANK1, CHN2, ABCC4, PTPRD, PDZD2, SPRED2, SDHAP3, KCNJ6, ABCG1, TMPRSS4, CCDC175, SGCZ, CAB39L, ATRNL1, GAB1, ADAM19,
PTP4A2, PGPEP1L, CX3CR1, CAMK1G, FARSB, UBN1, ZNF423, LOC100287651, TSHZ2, PTN, PRKCA, CLIP1, VKORC1L1, FAM120A2P, CACNA1C, FOXN3, CCDC33, KDM4C, PANX1, MCTP1, PON3, ADAM9, CACNA2D3, NAALADL2, PALD1,
USP45, ADGRB3, ABCA4, CNTN5, CYLD, BANF2, CDH13, MDFIC, SLFN13, TTC23L, COL28A1, FTO, DYNC1I1, ARHGAP15, CNTN3, SPATS1, THSD7A, CMIP, PRDM1, DPYSL2, TADA2A, TTC23, GPM6A, GLIS1, PLEKHA2,
LOC339666, RNF8, SDK1, LOC100507053, PNMA2, NETO1, NTN1, KCNJ15, DEFB110, ZFP64, LINC02906, GATA2, ING3, IARS1, RASGRF2, DNAJC5B, TTK, LOC100506354, ZNF415, LVRN, ZNF829, CDIN1, PDGFD, TNS4, MICU3,
SV2B, PRPF40B, CPT1A, CSMD3, MSI2, XPNPEP3, MYH15, SMARCA2, DGKH, CENPP, CBFA2T3, LOC339622, HPD, FGD3, DAAM2, COL19A1, ACER2, CTDSPL, TAFA4, RIN2, ZBTB16, PON1, CYRIB, HS2ST1, ECM2,
TMX4, PCDH15, ST8SIA1, EBF1, SDCCAG8, GPC5, CCBE1, CASP6, STRN4, KRTAP17-1, ST8SIA5, ODF1, FHIT, KLF12, BRSK2, TRPC7, SAMD12, ZNF702P, SLC30A8, LOC339529, NFASC, LINC00558, ABCA13, MUCL3, FOXJ3,
RARB, LDLRAD4, THBS4, MITF, BAALC, TNFRSF21, PBX3, TXNRD1, MIDN, MAGI1, MAP9, AGBL1, SNTB1, RIMS2, ANKRD53, ASPDH, PLD1, APOLD1, PCDH9, NELL1, SLC25A32, TUBGCP3, SRI, KCNIP4, PACSIN1,
CNTNAP2, TSPYL6, RNF149, CEP164, KIAA1958, MATN2, PLA2G4E, PRKAG2, DCAF13, MCTP2, IMPA2, KCTD19, PLEKHG4, OSBPL3, ASTN2, JAKMIP1, FRMD4A, FIP1L1, PRKD1, TUBGCP6, ZNF365, SLCO3A1, RPP30, CDH12, SLCO4A1,
ACACB, GYPC, FAF2, GPR137B, BEST3, COP1, CRACD, SLC6A6, TACC2, ABI3BP, SAMD3, KCTD10, MRPL35, ITPR3, P2RY12, SYN3, SCAI, WDFY4, KLHL22, PRKG1, SUSD5, PDE11A, STARD13, ITPR2, BEND7,
GSAP, XYLT2, LRCH1, LINC00240, DLC1, ZNF385D, DLG1, TBC1D15, LRRC36, ALPL, BSPRY, SLC22A24, ATAD2, MED11, ZFHX2, EVL, LDB2, GNAO1, COL5A1, CMTM7, PRKDC, EDIL3, BRINP2, ITGA1, SACK1H,
ABTB2, TMEM178A, KRT35, SPACA3, PAFAH1B1, SLC26A9, PARVB, COL6A5, CASC15, PLCB4, AKAP13, DEGS2, ANXA5, GUCY1A2, MYO16, MPPED1, DNAH9, MCUB, PLIN3, PHACTR2, SYNJ2, PLB1, ADARB2, TBC1D7, GRB14,
PRKG2, SNX10, ZNF709, SAP30L, BORCS5, PCP4, PDE1C, BORCS8-MEF2B, DGKB, SGSH, CDH20, PCCA, ZFYVE9, CLCN1, DOCK9, ZNF525, CCDC59, ZHX1, FFAR4, CXCL12, FRMD4B, NCBP3, CFAP61, GPHB5, TENM2,
ST8SIA6, KCNN3, ALOX12B, MOB3A, ZMAT4, CARMIL1, NXPH1, SBF2, TRIM55, ALDH1A1, IRF2, GAPVD1, TM4SF4, NEDD9, UBE2L3, CTHRC1, KCNIP1, STK24, MICAL2, SOX6, PYHIN1, DTD1, TGFBR3, RAD23B, PLEKHD1,
TTLL11, UGCG, TOR3A, SH3BGR, FAM20A, MUSK, EPHB1, ARVCF, HIVEP2, ANKRD40CL, TG, TBC1D2, KDM3A, NEGR1, KCNQ3, AVL9, METTL25, LPP, APBB2, LYST, SLC38A3, MYH6, TMEM120B, OPCML, DLG2,
LGR6, NFXL1, MRPS18A, CRTAP, PTPRG, ADCY9, COBL, ATP1A4, PDE4D, CTSC, SLC35F4, SPTLC2, ZNF568, SHB, EYS, TSPAN18, PPM1L, HSDL2, KCNMA1, VAMP4, NME1, LDLRAD3, GNB1L, LILRB4, CD86,
SRGAP3, KIAA1755, CCDC141, CD46, SYT10, MAML3, FADS1, NHERF2, ESRRG, HSPB7, CHRM2, EXT1, NKX2-5, HLA-B, NRP1, BAG3, PIEZO1, CEP85L, SLC17A3, NRG1, LPA, CTNNA3, REXO4, LAMA1, ZBTB17,
RFX4, HECTD4, NCAM1, CPNE8, ITPRID2, RYR1, NAA25, COL17A1, PTPN11, MYLK, HCG22, TFPI, TNNT2, LOC100506901, ATXN2, TNFRSF1A, IPMK, AXIN1, SH2B3, RUNX1, RBFOX1, FAM149B1, ADD2, PDIA2, LMNTD2,
UTRN, CERS6, MAOA, DHX16, PKD1L3, RAF1, FGF1, CPNE5, FAM133A, CD44, CSF1R, IFIT1B, TMEM135, PADI3, NTRK2, DYNC2H1, STK36, SLC1A2, RPS6KA1, HTT-AS, IL12B, RARRES1, ADAMTS14, CNKSR3, ATP6V1C2,
ACTN4, FBXL17, PAIP2B, CD36, PRKCE, GIGYF1, PTPN14, ZNF204P, RBMS3, FMN2, ABL2, LNPK, FBXL18, NUGGC, DYSF, EGFLAM, CLCNKA, UCK2, PHF11, CCN4, SCML4, SCN11A, MORC1, MTDH, OSBP2,
MEST, SERPINI1, DCP1A, NTRK3, SCD5, SMAD3, AKAP6, CFTR, TDP2, DAB2IP, DLGAP1, CLINT1, FABP7, DNAJC7, CA10, EFNA5, KYNU, SHISA9, ARRB1, ARMC2, MAPK1, TNFRSF11B, FMN1, NCAM2, DOCK4,
APCDD1L, CYTH1, CHD6, CMYA5, KIAA1549L, PIEZO2, CTNNA2, KCNB2, ELAVL2, TP73, WDR86, LGALS4, CNPY3, PRKAR2B, LDAH, MYO5B, RASGRF1, ARHGEF3, CACNB4, CALCR, NCEH1, TK1, PTK2, MYH11, MAP2,
VWC2L, ANKRD33B, MBD5, CDH4, ZFPM2, SCARA3, PARP12, SOX5, DPYD, DMD, EPB41L4A, VWA3B, GALNT17, SLC38A8, RALYL, SLC35F3, HS3ST4, P2RX7, MCPH1, SEZ6L, LOC145845, KLHL21, MTPN, GABRR1, SEC31B,
BMERB1, KLHL1, ALK, TCF21, TGFB2, ROBO2, PPP6R1, XDH, CHN1, TMEM87B, PPARD, B4GALT1, NCOA1, ERBB4, MAP3K5, CACNB2, PLCG2, PPP2R2B, ITGA9, SERPINB11, HSD17B12, CYFIP2, RAB40C, EML6, ACTA2,
ALG9, TCF7L1, CDHR5, MPZL1, LINC02873, SPATA17, PIGQ, SSUH2, LAMB1, PPM1H, LHFPL3, FAS, RASSF8, CDH18, CAMK2D, TMEM258, RNLS, ANTXR1, ZNF516, GLRX3, TNFRSF10D, AGPAT5, CLMN, CPQ, NCALD,
PSORS1C3, TRIM67, FGF13, GRM5, VAV3, DCDC2, ACYP2, TRPM5, FAXC, COL25A1, PIP5K1B, SULT2A1, LIN7A, FADS2, ZNF532, TOPAZ1, GALNT13, IDE, ATP1A2, OSTM1, SHC4, UBLCP1, SDHA, UGT3A2, CAMK4,
SPEG, KIF26B, ADORA3, TBC1D2B, LOC100507462, NIPBL, SPEN-AS1, CRYAB, CENPO, FBXW11, SIPA1L1, TAFA2, SCN10A, POU2F1, FBXO38, NACA, PRPF3, NCKIPSD, PAPSS1, IP6K2, MMS19, MSI1, PPP4C, NAE1, SLC25A20

Link: http://jjwanglab.org/gwasdb/gwasdb2/gwasdb2/go_trait/HP:0001627
